Kinase: RPS6KA3 (ribosomal protein S6 kinase A3)
Species: Homo sapiens
Database: KEA3, PhosD.All library
Content: substrates predicted by PhosD

Predicted substrates (613):
ABL1, ABR, ADAP1, ADAR, AGTPBP1, AKAP13, AKT1, AKT2, AKT3, ALK, ANK2, ANKIB1, ANKLE2, ANKRD2, ANKRD28, ANKRD6, ANOS1, AP1B1, AP2A1, AP2A2, AP2B1, APAF1, APBB1, APC, AR,
ARHGDIA, ARHGEF10L, ARHGEF11, ARHGEF15, ARHGEF17, ARHGEF2, ARHGEF5, ARID1A, ARRB1, ARRB2, ASB7, ASH1L, ATF1, ATF2, ATF3, ATF4, ATF6, ATF7IP, ATM, ATR, AURKA, AURKB, AURKC, BACH1, BARD1,
BARX1, BATF, BATF3, BCL10, BCL3, BCR, BIRC2, BIRC3, BMX, BSG, BTK, BZW2, CAB39, CAB39L, CAMK2A, CAND1, CARD11, CASP1, CASP10, CASP14, CASP2, CASP3, CASP4, CASP6, CASP7,
CASP8, CASP8AP2, CASP9, CD7, CDC5L, CDK1, CDK11B, CDK2, CDK4, CDK5, CDK7, CDK8, CDK9, CDKN2A, CDKN2C, CEBPA, CEBPB, CEBPE, CEBPG, CEBPZ, CENPA, CENPB, CFLAR, CHD7, CHEK1,
CHEK2, CHUK, CILK1, CIP2A, CKAP5, CLASP2, CLIP3, CLK3, CLTC, CLTCL1, COPS2, COPS3, COPS4, CRADD, CREB1, CREB3, CREBZF, CREM, CSE1L, CSNK1A1, CSNK1A1L, CSNK1D, CSNK1E, CSNK1G2, CSNK2A1,
CSNK2A2, CTNNB1, CTNND1, CTTNBP2, CUL1, CUL2, CUL3, CUL4A, CUL4B, CUL7, CUL9, DAB2IP, DAPK1, DAPK2, DAPK3, DAXX, DCAF1, DDIT3, DEDD, DEDD2, DGKH, DMD, DMTF1, DNAJC13, DNM2,
DNMT1, DVL2, DYRK1A, DYRK2, E2F1, ECT2, EGFR, EHMT1, EHMT2, EIF2AK2, EIF2B5, EIF2S1, EIF3C, EIF4G1, EIF4G2, EIF4G3, ELK1, ELK4, ENAH, EP400, EPB41L3, EPB41L5, EPHA3, EPHB2, EPM2A,
ERBB2, ERBB3, ERBB4, ERN1, ESR1, ESR2, ESRRA, ETS1, ETS2, EZH2, FADD, FAS, FGFR1, FLNA, FLNB, FN1, FOS, FOSL1, FOXA1, FOXO1, FOXO3, FOXO4, FOXP1, FRS2, FYN,
GATA4, GATAD2A, GATAD2B, GPS1, GRB14, GRK2, GRK5, GSK3A, GSK3B, GTF2E2, GTF2F1, GTF2F2, GTF2H1, H1-1, H1-2, H1-6, H2AC20, H2AC25, H2AC4, H2AX, H2AZ1, H2BC26, H2BC3, H3-4, H3C1,
H3C13, H4C16, HCFC1, HECW1, HECW2, HIP1, HIPK1, HIPK2, HIPK3, HLA-C, HMGB1, HNF1A, HNF1B, HNF4A, HOXA9, HOXB7, HSF1, HSF2, HSPG2, HTT, HUNK, HUWE1, ICAM1, IFI16, IGF1R,
IGSF21, IGSF8, IKBKB, IKBKE, ILK, IPO4, IPO9, IQGAP1, IRAK1, IRF1, IRS1, IRS2, IRS4, ISL1, ITCH, JAK1, JAK2, JAM2, JUN, JUNB, JUND, JUP, KAT6B, KDM1A, KIF1A,
KPNA1, KPNA2, KPNA4, KPNB1, KRIT1, L3MBTL1, LATS1, LATS2, LCK, LCOR, LCP2, LIG3, LIN28B, LRRK1, LRRK2, LYN, MACROH2A1, MAFB, MAFF, MAFK, MAGI1, MALT1, MAP2K3, MAP2K4, MAP2K5,
MAP2K6, MAP2K7, MAP3K1, MAP3K11, MAP3K14, MAP3K2, MAP3K3, MAP3K5, MAP3K6, MAP3K7, MAPK1, MAPK10, MAPK11, MAPK14, MAPK3, MAPK6, MAPK7, MAPK8, MAPK9, MAPKAPK2, MAPKAPK5, MARK1, MARK2, MARK3, MARK4,
MAST2, MCM2, MCM4, MCM5, MCM7, MEIS1, MIB1, MID1, MIDEAS, MKNK2, MMS19, MNDA, MPHOSPH8, MPRIP, MPZL2, MSX1, MTA1, MTA2, MTA3, MTOR, MYBBP1A, MYLK2, NABP2, NCAM1, NCOR1,
NCOR2, NEDD4, NEDD4L, NEK6, NF2, NFATC1, NFATC2, NFATC3, NFE2, NFE2L1, NFE2L2, NFKB1, NFKB2, NFKBIA, NFKBIB, NFYB, NIPBL, NLK, NLRC4, NOC2L, NOD1, NOL3, NOTCH1, NOTCH2, NOTCH3,
NOTCH4, NR0B1, NR0B2, NR1H4, NR1I2, NR2C1, NR2C2, NR2F1, NR2F6, NR3C1, NR4A1, NR5A2, NRBP1, NUAK1, NUMB, OBSL1, ORC1, PAK1, PAK6, PASK, PBK, PBRM1, PDPK1, PDS5A, PDX1,
PEA15, PGR, PHKG2, PHLPP1, PIK3CA, PIM1, PIM2, PIN1, PKNOX2, PKP2, PKP3, PLCG1, PLD1, PLK1, PLK3, PLXND1, POGZ, POU2F1, POU2F2, POU4F2, POU5F1, PPARG, PPFIA1, PPFIA2, PPFIA3,
PPFIBP1, PPP1R12A, PPP1R12B, PPP1R13L, PPP1R3A, PPP2R1A, PPP2R1B, PPP2R5A, PPP2R5C, PPP2R5D, PPP2R5E, PRKAA1, PRKAA2, PRKACA, PRKCA, PRKCB, PRKCD, PRKCI, PRKCZ, PRKD1, PRKDC, PRKG1, PRP4K, PRPF40A, PSMD10,
PSMD11, PSMD6, PTK2, PTPN13, PTPN14, PYCARD, RAF1, RAI14, RANBP2, RARA, RASGRF1, RBPJ, RCOR1, RDX, REL, RELA, RELB, RFX3, RFX4, RGS3, RGS7, RIF1, RIPK1, RIPK2, RIPK3,
ROBO2, ROCK2, RORC, RPA1, RPA3, RPA4, RPL8, RPS11, RPS23, RPS6KA1, RPS6KA2, RPS6KA3, RPS6KA4, RPS6KA5, RPS6KA6, RPS6KB1, RRP12, RUNX1, RUNX2, RXRA, RXRG, RYK, SBF2, SCYL2, SETD2,
SF3B1, SFMBT1, SGK1, SGK3, SHANK1, SHANK2, SHC1, SIK1, SIX3, SLC9A3, SMARCA1, SMARCA5, SMARCC1, SMARCC2, SMURF1, SMURF2, SNCAIP, SNRK, SOS1, SOS2, SPI1, SPTBN1, SPTBN4, SRBD1, SRC,
SRPK1, SRPK2, SSB, STAT1, STAT3, STAT5A, STAT6, STK11, STK24, STK25, STK26, STK4, STRADA, STRADB, STYK1, SUPT3H, SUPT6H, SYMPK, TAF11, TAF12, TAF13, TAF2, TAF4, TAF4B, TAF6,
TAF8, TAF9, TAF9B, TBC1D4, TBK1, TBP, TCERG1, TEC, TERF1, TEX10, TFCP2, TFDP1, TGM2, THOC1, THRA, THRB, TLN2, TNFRSF10A, TNFRSF10B, TNFRSF1A, TNIK, TNK2, TNPO1, TONSL, TP53,
TP53BP2, TP53RK, TP63, TP73, TRADD, TRIB3, TRIP12, TRPM7, TRRAP, TSC2, TSSK4, TSSK6, TTK, TXNIP, UNC119, UNC45A, UNC5A, UNC5B, USP9X, VASP, VAV3, VCAM1, VDR, VRK1, VRK2,
WAPL, WWC1, WWOX, XBP1, XPO1, XPO6, YAP1, YBX1, YBX2, YBX3, ZDHHC17, ZEB2, ZHX1
